microRNA set: FAR2
Species: Homo sapiens
Database: miEAA, NPInter mature

microRNAs (20):
hsa-miR-103a-2-5p, hsa-miR-142-3p, hsa-miR-15b-5p, hsa-miR-16-1-3p, hsa-miR-190a-5p, hsa-miR-190b-5p, hsa-miR-195-3p, hsa-miR-199a-5p, hsa-miR-199b-5p, hsa-miR-3129-5p, hsa-miR-335-3p, hsa-miR-340-5p, hsa-miR-34a-3p, hsa-miR-34c-5p, hsa-miR-424-5p, hsa-miR-449a, hsa-miR-449b-3p, hsa-miR-497-3p, hsa-miR-503-3p, hsa-miR-5590-3p
